Set: prkd2
Species: Homo sapiens
Database: Harmonizome dataset GeneRIF Biological Term Annotations
Description: protein kinase D2. The protein encoded by this gene belongs to the protein kinase D (PKD) family of serine/threonine protein kinases. This kinase can be activated by phorbol esters as well as by gastrin via the cholecystokinin B receptor (CCKBR) in gastric cancer cells. It can bind to diacylglycerol (DAG) in the trans-Golgi network (TGN) and may regulate basolateral membrane protein exit from TGN. Alternative splicing results in multiple transcript variants encoding different isoforms. [provided by RefSeq, Jul 2008] (NCBI Entrez Gene Database, 25865)
Set type: biological term
Association: gene-biological term associations from literature-supported statements describing functions of genes
Measurement: association by literature curation

Genes (6):
- ASAP1 (ArfGAP with SH3 domain, ankyrin repeat and PH domain 1)
- HSP90AA1 (heat shock protein 90 alpha family class A member 1)
- HSP90AB1 (heat shock protein 90 alpha family class B member 1)
- ITGB1 (integrin subunit beta 1)
- PRKD2 (protein kinase D2)
- RAB5C (RAB5C, member RAS oncogene family)
